death-inducing signaling complex
Rattus norvegicus, Gene Ontology annotations

A protein complex formed by the association of signaling proteins with a death receptor upon ligand binding. The complex includes procaspases and death domain-containing proteins in addition to the ligand-bound receptor, and may control the activation of caspases 8 and 10.

Identifier: GO:0031264
Synonyms: death receptor-induced signaling complex; death receptor-induced signalling complex; death-inducing signalling complex; DISC; DISC protein complex
Parent terms: is a plasma membrane protein complex
Child terms with annotated genes: CD95 death-inducing signaling complex (4)
Aspect: cellular component
Evidence codes: IBA biological aspect of ancestor; IDA direct assay; IEA electronic annotation; ISO sequence orthology

Genes annotated directly (6):
- Cflar (CASP8 and FADD-like apoptosis regulator): part of, IDA PMID:17518537; IEA; ISO
- Fadd (Fas associated via death domain): part of, IDA PMID:17518537; IEA; ISO
- Fas (Fas cell surface death receptor): part of, IDA PMID:17518537; ISO
- Casp8 (caspase 8): part of, IDA PMID:17518537; IEA; ISO
- Ripk1 (receptor interacting serine/threonine kinase 1): part of, IEA; ISO
- Casp3 (caspase 3): part of, IDA PMID:17518537; IBA
